Organism: Homo sapiens
Source: Probes & Drugs

Targets (4):
- ALDH1A1 (aldehyde dehydrogenase 1 family member A1): biochemical pActivity 4.65
- FFP: biochemical pActivity 4.6
- PKM (pyruvate kinase M1/2): biochemical pActivity 4.7
- TGR: biochemical pActivity 4.4

Compound: ML224 Analog
